Organism: Saccharomyces cerevisiae
Source: YeastEnrichr library GO Molecular Function 2018
Set type: genes annotated to a Gene Ontology molecular function

Genes (194):
AFG1, AFG2, AFG3, ARF1, ARF2, ARF3, ARL1, ARL3, ARP2, ATP1, ATP14, ATP15, ATP16, ATP17, ATP2, ATP3, BMS1, BUD32, CAF16, CDC10, CDC11, CDC12, CDC3, CDC42, CDC48,
CDC6, CFD1, CIN8, COQ8, DBP8, DDR48, DNM1, DYN3, ECM10, ECM3, EFT1, EFT2, ELP4, ELP6, EST3, FAP7, FUN12, FZO1, GCN20, GEM1, GET3, GPA1, GPA2, GPN2, GPN3,
GSP1, GSP2, GTR1, GTR2, GUF1, HBS1, HEF3, HNT2, HSC82, HSP150, HSP60, HSP78, IFM1, IKI1, INO80, IOC2, IOC3, IOC4, IRC20, IRC5, ISW1, KAR2, KAR3, KIP1, KIP2,
KIP3, LHS1, LSG1, MCM3, MDL1, MEF1, MEF2, MGM1, MLH1, MLH2, MLH3, MOT1, MSH2, MSH6, MSP1, MTG1, MTG2, NAM7, NBP35, NEW1, NOG2, NPA3, NPP1, NPP2, NUG1,
OLA1, OLI1, ORC1, PCH2, PEX1, PEX6, PHO5, PMS1, POF1, RAD50, RAS1, RAS2, REA1, RFC3, RHB1, RHO1, RHO2, RHO3, RHO4, RHO5, RIA1, RIX7, RLI1, RPT1, RPT2,
RPT3, RPT4, RPT5, RPT6, RSR1, SAP1, SAR1, SEC18, SEC4, SEY1, SHS1, SKI7, SMC1, SMC2, SMC3, SMC4, SMC5, SMY1, SNU114, SPR28, SPR3, SRP101, SRP102, SSA1, SSA2,
SSA3, SSA4, SSB1, SSB2, SSC1, SSQ1, SSZ1, STH1, SUP35, SWR1, TEF2, TEM1, TSR1, TUF1, VPS1, VPS21, VPS4, YBL113C, YEF3, YEL077C, YFH7, YGR210C, YHL050C, YHR022C, YIL177C,
YJL225C, YLF2, YLL066C, YLL067C, YML133C, YND1, YPT1, YPT10, YPT11, YPT31, YPT32, YPT52, YPT53, YPT6, YPT7, YRF1-8, YTA12, YTA6, YTA7

Gene set: nucleoside-triphosphatase activity (GO:0017111)
